# energid

Organism: Drosophila melanogaster
Source: FlyBase phenotype annotations (phenotypic class, or the anatomical structure affected)

Yolk-free cytoplasmic region that surrounds each zygotic nucleus in the embryonic syncytium together with its nucleus starting from stage 1.

Genes whose perturbation gives this phenotype (1):
- CycB (Cyclin B): CycB<+t10> PMID:12454065

Identifier: FBbt:00000056
Parent terms: is a cell component; part of cleavage stage embryo
